PMC9710780-pone.0278155.s001.xlsx-Down-reg DEG-Endo
Homo sapiens, Enrichr library Rummagene signatures

Study: PMC9710780
Set type: gene sets mined from supplementary tables of open-access papers
Resource: https://rummagene.com/

Labelled down (95):
- NEBL (nebulette)
- CENPP (centromere protein P)
- SLC25A13 (solute carrier family 25 member 13)
- GPC5 (glypican 5)
- SASH1 (SAM and SH3 domain containing 1)
- GHR (growth hormone receptor)
- FRMD6 (FERM domain containing 6)
- SOX5 (SRY-box transcription factor 5)
- PHLPP1 (PH domain and leucine rich repeat protein phosphatase 1)
- ACYP2 (acylphosphatase 2)
- SH3D19 (SH3 domain containing 19)
- ATP1A2 (ATPase Na+/K+ transporting subunit alpha 2)
- ZBTB20 (zinc finger and BTB domain containing 20)
- DGKG (diacylglycerol kinase gamma)
- SPARCL1 (SPARC like 1)
- EPS8 (EGFR pathway substrate 8, signaling adaptor)
- PRKG1 (protein kinase cGMP-dependent 1)
- METTL15P1 (methyltransferase like 15 pseudogene 1)
- SCARB1 (scavenger receptor class B member 1)
- SESN3 (sestrin 3)
- CDH6 (cadherin 6)
- RAPGEF5 (Rap guanine nucleotide exchange factor 5)
- ITIH5 (inter-alpha-trypsin inhibitor heavy chain 5)
- SPATA6 (spermatogenesis associated 6)
- CIRBP (cold inducible RNA binding protein)
- CYTH3 (cytohesin 3)
- TTC14 (tetratricopeptide repeat domain 14)
- PHKB (phosphorylase kinase regulatory subunit beta)
- ROCK1 (Rho associated coiled-coil containing protein kinase 1)
- ARHGAP29 (Rho GTPase activating protein 29)
- PALD1 (phosphatase domain containing paladin 1)
- COMMD10 (COMM domain containing 10)
- PTN (pleiotrophin)
- PRDM6 (PR/SET domain 6)
- SLC1A3 (solute carrier family 1 member 3)
- ATG7 (autophagy related 7)
- METTL15 (methyltransferase 15, mitochondrial 12S rRNA N4-cytidine)
- PTEN (phosphatase and tensin homolog)
- SLC26A3 (solute carrier family 26 member 3)
- MAP2 (microtubule associated protein 2)
- COL4A3 (collagen type IV alpha 3 chain)
- RERG (RAS like estrogen regulated growth inhibitor)
- ZNF532 (zinc finger protein 532)
- NKD1 (NKD inhibitor of Wnt signaling pathway 1)
- ANO10 (anoctamin 10)
- ADK (adenosine kinase)
- TIMP3 (TIMP metallopeptidase inhibitor 3)
- TPCN1 (two pore segment channel 1)
- ABCG2 (ATP binding cassette subfamily G member 2 (JR blood group))
- LHFPL6 (LHFPL tetraspan subfamily member 6)
- AKT3 (AKT serine/threonine kinase 3)
- COLEC12 (collectin subfamily member 12)
- NFASC (neurofascin)
- CPQ (carboxypeptidase Q)
- LRCH3 (leucine rich repeats and calponin homology domain containing 3)
- LAMC3 (laminin subunit gamma 3)
- LAMA2 (laminin subunit alpha 2)
- PDGFRB (platelet derived growth factor receptor beta)
- PPP1R12A (protein phosphatase 1 regulatory subunit 12A)
- KIF13A (kinesin family member 13A)
- SLC6A1 (solute carrier family 6 member 1)
- UACA (uveal autoantigen with coiled-coil domains and ankyrin repeats)
- CHD9 (chromodomain helicase DNA binding protein 9)
- PDZD2 (PDZ domain containing 2)
- SUPT3H (SPT3 homolog, SAGA and STAGA complex component)
- PREX2 (phosphatidylinositol-3,4,5-trisphosphate dependent Rac exchange factor 2)
- MTSS1 (MTSS I-BAR domain containing 1)
- KLHL5 (kelch like family member 5)
- EXOC4 (exocyst complex component 4)
- MLLT3 (MLLT3 super elongation complex subunit)
- MYCBP2 (MYC binding protein 2)
- PLCB4 (phospholipase C beta 4)
- TBX18 (T-box transcription factor 18)
- PLCE1 (phospholipase C epsilon 1)
- PSPC1 (paraspeckle component 1)
- SLC20A2 (solute carrier family 20 member 2)
- RNF220 (ring finger protein 220)
- DLC1 (DLC1 Rho GTPase activating protein)
- ZNF385B (zinc finger protein 385B)
- ELMO1 (engulfment and cell motility 1)
- QKI (QKI, KH domain containing RNA binding)
- ANKRD44 (ankyrin repeat domain 44)
- PRKN (parkin RBR E3 ubiquitin protein ligase)
- MOB3B (MOB kinase activator 3B)
- ST3GAL6 (ST3 beta-galactoside alpha-2,3-sialyltransferase 6)
- DCN (decorin)
- SOBP (sine oculis binding protein homolog)
- PTPRK (protein tyrosine phosphatase receptor type K)
- TLE1 (TLE family member 1, transcriptional corepressor)
- RBMS3 (RNA binding motif single stranded interacting protein 3)
- RCSD1 (RCSD domain containing 1)
- SLC6A13 (solute carrier family 6 member 13)
- FOXO3 (forkhead box O3)
- RAPH1 (Ras association (RalGDS/AF-6) and pleckstrin homology domains 1)
- TNRC6A (trinucleotide repeat containing adaptor 6A)
